ribonucleoprotein complex biogenesis
Canis lupus familiaris, Gene Ontology annotations

A cellular process that results in the biosynthesis of constituent macromolecules, assembly, and arrangement of constituent parts of a complex containing RNA and proteins. Includes the biosynthesis of the constituent RNA and protein molecules, and those macromolecular modifications that are involved in synthesis or assembly of the ribonucleoprotein complex.

Identifier: GO:0022613
Synonyms: ribonucleoprotein complex biogenesis and assembly; RNA-protein complex biogenesis
Parent terms: is a cellular component biogenesis
Child terms with annotated genes: protein-RNA complex assembly (252); ribosome biogenesis (311); ribosomal large subunit biogenesis (93); ribosomal small subunit biogenesis (107)
Aspect: biological process
Further genes annotated only to more specific terms: 501
Evidence codes: IEA electronic annotation

Genes annotated directly (1):
- NAF1 (nuclear assembly factor 1 ribonucleoprotein): involved in, IEA
